Psychosis, Involutional
Homo sapiens, Harmonizome dataset DisGeNET Gene-Disease Associations

Link: https://www.disgenet.org/browser/0/1/0/C1571984
Set type: disease
Association: gene-disease associations curated from genetic association studies
Measurement: genetic association by data aggregation from genome-wide association and other genetic association studies

Genes (25):
- TPH2 (tryptophan hydroxylase 2)
- GALR3 (galanin receptor 3)
- IL2 (interleukin 2)
- MPO (myeloperoxidase)
- SOD2 (superoxide dismutase 2)
- CRHR1 (corticotropin releasing hormone receptor 1)
- FREM3 (FRAS1 related extracellular matrix 3)
- TAC1 (tachykinin precursor 1)
- EDN1 (endothelin 1)
- SLC6A4 (solute carrier family 6 member 4)
- HTR2A (5-hydroxytryptamine receptor 2A)
- GAD1 (glutamate decarboxylase 1)
- NR4A1 (nuclear receptor subfamily 4 group A member 1)
- GAD2 (glutamate decarboxylase 2)
- CACNA1C (calcium voltage-gated channel subunit alpha1 C)
- GALR2 (galanin receptor 2)
- FKBP5 (FKBP prolyl isomerase 5)
- GALR1 (galanin receptor 1)
- IFI6 (interferon alpha inducible protein 6)
- ISG15 (ISG15 ubiquitin like modifier)
- CAT (catalase)
- RELN (reelin)
- XDH (xanthine dehydrogenase)
- GAL (galanin and GMAP prepropeptide)
- IFI44L (interferon induced protein 44 like)
